microRNA set: Lung fibrosis
Species: Homo sapiens
Database: miEAA, miRPathDB WikiPathways mature

microRNAs (26):
hsa-let-7g-3p, hsa-miR-106a-5p, hsa-miR-133b, hsa-miR-143-3p, hsa-miR-146a-5p, hsa-miR-155-5p, hsa-miR-199a-3p, hsa-miR-199a-5p, hsa-miR-19a-3p, hsa-miR-203a-3p, hsa-miR-203a-5p, hsa-miR-223-3p, hsa-miR-24-3p, hsa-miR-29b-3p, hsa-miR-302a-5p, hsa-miR-3162-3p, hsa-miR-3529-5p, hsa-miR-379-5p, hsa-miR-422a, hsa-miR-451a, hsa-miR-4727-5p, hsa-miR-532-5p, hsa-miR-590-5p, hsa-miR-892b, hsa-miR-9-5p,
hsa-miR-98-5p
